Organism: Homo sapiens
Source: DSigDB
Evidence: PubChem bioassay activity

Targets (2):
- CYP1A2 (cytochrome P450 family 1 subfamily A member 2)
- CYP2D6 (cytochrome P450 family 2 subfamily D member 6 (gene/pseudogene)): Potency 15.8489 uM

Compound: SDZ-205557
